Set: NIGHT SLEEP PHENOTYPES
Species: Homo sapiens
Database: Enrichr library GWAS Catalog 2025
Set type: genes mapped to variants associated with a trait
Resource: https://www.ebi.ac.uk/gwas

Genes (342):
ACOX2, ACP1, ACSL1, ACTBL2, ADAM33, ADAMTS16, ADCY1, AEN, AKAP6, ALKAL2, ANKRD30B, ANXA2, AP1S3, ARHGAP18, ARHGAP26, ARHGAP30, ARID4B, ARL15, ARMH4, ASAH1, ATF7IP2, ATRN, BARX2, BAZ2B, BBS12,
BICC1, C1GALT1, C1RL, CACNA2D3, CCDC66, CCDC8, CCHCR1, CCK, CCT6B, CD36, CDC42EP3, CDH13, CDH4, CDNF, CFAP20DC, CGRRF1, CHST2, CLSTN3, CNBD1, CNGB3, CNTN4, COCH, COL28A1, COL4A1, COL4A2,
COX11, CRYBA1, CSMD1, CSNK2A1, CTNNA3, CTSL, CYP2J2, DAPK1, DAZL, DCT, DDRGK1, DEFA4, DEFA6, DEFB1, DMRT1, DMRT2, DMRT3, DNAJC10, DRD1, DSEL, DTD1, DUSP6, ECI2, EDN2, ENC1,
ENO4, ENPP6, ENY2, EPB41L4A, ERC2, ERCC4, ETV6, F11R, F13A1, FABP1, FABP5, FABP9, FAM107A, FAM107B, FAM174B, FAM217A, FAM3D, FAR1, FASTKD5, FBN2, FHL5, FOXB1, FOXO6, FRAS1, FRZB,
FUT9, FXN, GADL1, GALNTL6, GCH1, GFRA4, GLCCI1, GLYR1, GNAI1, GNAT3, GOPC, GPC6, GPR26, GRIN2A, GRM7, GTF2A1, GTF3A, HDAC9, HDDC2, HELT, HEXB, HEY2, HIVEP3, HLCS, HLF,
HMHB1, HOOK1, HRH2, HSPA14, ICA1, IGFBP1, IGFBP3, IL21, IL4R, IMMP2L, IMMT, INTS12, IRF2, ISG20, ISM1, ITPA, JUN, KANK1, KBTBD8, KCNC1, KCNN2, KDM8, KLHDC9, KLHL29, KRCC1,
LAMA2, LIG3, LNX2, LPIN2, LRP1B, LRRC69, LRTM1, LYZL4, MAGI2, MALRD1, MCTP2, MELTF, MMD, MMP20, MMP27, MMP7, MRPL1, MRPL35, MSX2, MTIF3, MYL12A, MYO18A, MYO9B, MYOD1, MYOM1,
MYSM1, NADK2, NALCN, NAT1, NAT2, NCBP2, NCBP2AS2, NCOA7, NDUFS4, NECTIN4, NEK1, NFRKB, NKAIN2, NPAS3, NPNT, NR2F6, NR3C1, NREP, NRN1, NSMCE1, NUDCD1, OCEL1, OR10X1, OR10Z1, OR1M1,
OR6P1, OR7G1, OR7G2, OR7G3, ORC5, OSMR, OTOG, OXNAD1, PBX1, PDE1A, PEX5, PHTF2, PHYHIPL, PIGZ, PIP5K1B, PIWIL3, PKHD1L1, PLPPR5, PMP2, PMP22, PNMA8A, PNMA8B, POC1B, POLR1F, POLR3B,
POU5F1, PPP2R2B, PRB2, PRDM10, PRICKLE1, PRKACG, PRSS38, PSORS1C1, PSORS1C2, RALYL, RANBP3L, RAPGEF5, RBCK1, RBM34, RBMS3, RBP5, RCC1, REEP1, RELN, RFFL, RFTN1, RFX4, RGS6, RIC8B, RMDN2,
ROGDI, ROS1, RTL6, RTTN, SAMD4A, SASH1, SCFD1, SCG2, SEC16B, SEL1L, SENP5, SEPTIN12, SFXN1, SGSM1, SH3RF1, SH3YL1, SHISAL1, SHTN1, SIGLEC1, SIM2, SLC26A7, SLC27A6, SLC2A12, SLC2A2, SLC35F4,
SLC4A11, SLC9A2, SLC9A4, SLC9A9, SMYD1, SNAP47, SNX7, SOCS6, SOX2, SP100, SP140, SP140L, SPTA1, SRXN1, ST8SIA2, STEAP1B, STK32A, STON2, STOX2, STXBP4, TANC1, TASOR, TASP1, TBC1D20, TBCK,
TBPL1, TBX3, TCF15, TCF19, TCF21, TENM2, TENM4, TGFBR2, TJP2, TMEM182, TMEM196, TMEM26, TMEM45B, TNIK, TOMM20, TPD52L1, TRDN, TRHR, TRPS1, TSTD1, TWIST1, UBN1, UBOX5, UFL1, USE1,
USF1, USH1C, VAV3, VGLL2, VRK1, WDFY1, WDSUB1, WNT9A, WWC1, ZMYM4, ZNF317, ZNF486, ZNF500, ZNF626, ZNF66, ZNF830, ZNF90
